DYRK1A (dual specificity tyrosine phosphorylation regulated kinase 1A)
Homo sapiens, TFLink, small- and large-scale evidence

Targets (675):
ABCC10, ABHD18, ABI1, ACADSB, ACBD4, ACO2, ADAT1, ADISSP, ADNP, AGA, AGBL3, AGL, AHCTF1, AHCYL1, AHSA2P, AIDA, AKAP1, AKAP11, AKT1S1, ALOXE3, ANG, ANK3, ANKFY1, ANKRD13C, ANKRD13C-DT,
ANKRD36B, ANKRD49, ANKRD54, AP4E1, AP5Z1, ARF3, ARPC4, ARPC4-TTLL3, ARRDC3, ASDURF, ASF1B, ASH2L, ASMTL, ASNSD1, ASPH, ASXL1, ATAD3A, ATF2, ATF4, ATF7, ATF7-NPFF, ATG4A, ATG4B, ATL1, ATN1,
ATP5F1C, ATP5MC1, ATP5PB, ATPSCKMT, AURKAIP1, B4GAT1, BANF1, BANP, BCAP29, BCAR3, BCAS3, BCAS4, BCLAF1, BRF1, BROX, BTBD10, BZW1, C1orf74, C1RL, C1S, C2orf42, C5orf24, C6orf120, C6orf89, CACYBP,
CAND1, CARMIL1, CATSPERG, CCDC47, CCDC77, CCNC, CCND1, CCNG1, CCNJ, CCNJL, CCNT1, CCT5, CCT8, CD2AP, CD320, CDC123, CDC20, CDC25B, CDC26, CDC5L, CDK12, CENPB, CENPC, CENPT, CEP350,
CETN2, CFAP418, CFAP70, CHAF1A, CHIC2, CHMP1A, CHUK, CHURC1, CHURC1-FNTB, CIAO1, CIAPIN1, CILK1, CIP2A, CLASP1, CLIC1, CLP1, CLPTM1, CLPX, CNP, CNPY2, COASY, COL1A1, COMTD1, COPB2, COQ2,
COQ9, CORO7, COX11, COX4I1, COX7B, CREBZF, CSDE1, CST3, CST9, CUL3, CUL5, CYB561D1, CYB5D1, DARS1, DBR1, DCAF16, DCAF6, DCTN2, DDHD2, DDX19A, DDX42, DENR, DFFA, DGUOK, DHFR2,
DHX37, DHX8, DIDO1, DIS3, DLX1, DMXL1, DNAJA3, DNAJB4, DNAJC27, DNER, DNTTIP2, DPP9, DPYSL3, DRC4, DRG1, DSE, DZIP3, EDRF1, EFHC1, EFHD1, EFNA3, EHD1, EHD2, EIF1AD, EIF4A2,
EIF4A3, EIF5, EMC7, EMD, EPHB3, ERCC6L2, ERGIC2, ERH, ERICH6, ETF1, ETFA, ETV5, EXOC8, F12, F8, FAM111A, FAM135A, FAM216A, FAM76A, FASTKD2, FBN1, FBXL5, FBXO31, FDPS, FGFR1OP2,
FKBPL, FMC1, FSIP1, FTCD, FTSJ3, FUBP1, FUNDC2, GATAD1, GCLC, GDI2, GGA3, GGH, GGNBP2, GID8, GIPC2, GLCE, GMPPA, GOLGA8B, GOLGB1, GOLM2, GORASP2, GPATCH3, GPBP1, GPN3, GPR146,
GPR19, GRB2, GRIK4, GRK4, GRK6, GRWD1, GSAP, GSE1, H4C1, HASPIN, HDAC10, HDAC6, HEG1, HELQ, HERC1, HERPUD2, HJV, HMBOX1, HMGN5, HMOX2, HNRNPH3, HOMER2, HOXA13, HSBP1, HSPA4,
HSPA6, HSPH1, HUWE1, ICMT, IDH3G, IFRD1, IFT46, IFT74, IFT80, IKBKB, IKZF5, ILF2, IMP3, INKA2, INTS13, INTS9, IREB2, ITGA3, ITGAE, ITPR3, JOSD2, JPH2, KBTBD6, KIAA1191, KIN,
KIRREL3, KLHL27, KPNA2, LAMP1, LASP1, LIN37, LIN7C, LPXN, LRP3, LRRC28, LRSAM1, LSM14A, LSM8, LTA4H, LTV1, LUC7L2, LYRM7, MAD1L1, MAD2L1, MAGOHB, MAK16, MAP1LC3B, MAP2K2, MAP3K7, MAP4K5,
MAPK14, MARCHF7, MATR3, MAU2, MBTPS1, MCCC2, MCRIP2, MDH1B, MDH2, MED1, MED16, MED22, METTL16, METTL26, MFSD8, MGAT5B, MGME1, MGRN1, MICOS10, MICOS10-NBL1, MICU2, MKKS, MLF2, MMS22L, MOB1A,
MOB1B, MPC2, MRE11, MRPL39, MRPL57, MRPS14, MRPS18B, MRPS18C, MRPS7, MRTFB, MSH5, MTFR1L, MTRF1L, MYNN, MYO19, MYO1C, NAA35, NAA38, NAA60, NAE1, NANP, NANS, NAPEPLD, NCAPG, NCAPG2,
NCOA4, NCOA7, NDUFA11, NDUFA7, NDUFS7, NFYC, NKAP, NKRF, NKTR, NMRAL1, NOL11, NOL9, NOP14, NOP16, NPM1, NPR3, NPRL3, NPTN, NRBF2, NSDHL, NSUN3, NUCLEOLIN, NUDT2, NUDT5, NUP37,
OFD1, OSMR, OXCT1, PABPC4, PANK2, PARP2, PARPBP, PAXBP1, PCCA, PCDH1, PCMTD1, PDRG1, PFDN6, PFKFB2, PGBD4, PHAF1, PHB1, PHF12, PHF5A, PIBF1, PIGN, PIGW, PIH1D1, PIPOX, PLEKHG2,
PLOD2, PLXDC1, PNN, POLDIP3, POLE, POLG, POLR1C, POLR2B, POLR2E, POLR2H, POLR3E, POP7, PPCDC, PPEF1, PPM1G, PPOX, PPP1R10, PPP1R12A, PPP1R2, PPP4R3B, PRDX1, PRDX4, PRH1, PRMT5, PRPF31,
PRPF4, PRPF40B, PRR4, PRTG, PSMB3, PSMC5, PSMD14, PSMD5, PTGR2, PTK7, PTPN1, PTPN4, PTRH2, PUF60, PURA, PXMP2, QRICH1, RAB11A, RAB1B, RAB27A, RAB33B, RAB37, RAMAC, RBM15, RBM17,
RBM26, RBM39, RBM4B, RBPJ, RC3H2, RCC1, RELCH, RFC3, RFC5, RFK, RHEX, RIC8B, RICTOR, RNASE11, RNASE4, RNF167, RNF38, RNPC3, RPA3, RPL10A, RPL12, RPL17, RPL17-C18orf32, RPL23, RPL26,
RPL27A, RPL4, RPL7A, RPS11, RPS15, RPS15A, RPS19, RPS2, RPS28, RPS3A, RPS6, RPS7, RPS9, RRAGA, RSL24D1, RXRB, S100A2, S100A3, SACM1L, SAXO1, SCAMP5, SDK2, SEC22C, SEC62, SEC63,
SEMA3B, SENP7, SEPTIN10, SEPTIN7, SETD5, SF1, SGSM2, SH3BGRL, SHPRH, SHQ1, SIL1, SIPA1L1, SIRT5, SKA3, SLC12A2, SLC14A2, SLC15A4, SLC25A11, SLC25A26, SLC25A4, SLC35B4, SLC39A7, SLC39A9, SLC44A1, SLC60A1,
SLC9A7, SLU7, SLX4IP, SMARCA5, SMARCC1, SMARCC2, SMC4, SMC5, SMDT1, SMG5, SMG7, SMNDC1, SNRNP70, SNX18, SNX5, SOWAHC, SPAG16, SPATA33, SPC25, SPCS2, SPDL1, SPOCK1, SPRTN, SPTY2D1, SRCAP,
SRP19, SRRT, SRSF10, SRSF5, SSBP4, SSR1, SSR4, STIM2, STRIP1, STXBP4, STYXL1, SUCLG1, SUGP1, SUPT5H, SYN3, SYPL1, TAB3, TADA3, TAF1C, TAOK1, TARDBP, TAS1R1, TAS2R14, TASOR2, TBC1D17,
TBC1D5, TCEANC2, TCF3, TCF4, TEAD1, TEX9, TFPT, TFRC, TGOLN2, THADA, THAP1, THAP2, THAP7, TIA1, TIMM17A, TIPIN, TLCD1, TLDC2, TMCO1, TMEM107, TMEM11, TMEM127, TMEM18, TMEM209, TMEM245,
TMEM59, TMEM79, TRAPPC2, TRAPPC2B, TRAPPC3, TRIM37, TRIM41, TROAP, TSPAN17, TSPYL1, TSR1, TTC14, TTC23, TUBGCP5, TUSC3, TXNDC9, TYW1, TZMP1, UBE2D2, UBE2D3, UBR3, UHRF2, UIMC1, UMAD1, UPF3A,
UPF3B, USP39, USP47, USP54, VDAC3, VMP1, VPS51, WARS2, WASHC4, WDR27, WDR44, WDR46, WDR59, WDR6, WDR73, WDR77, XPC, XPNPEP1, XRRA1, YIPF3, YOD1, YY1, ZBED11, ZCCHC14, ZFC3H1,
ZFP30, ZFP91, ZFP91-CNTF, ZKSCAN2, ZMYM3, ZNF136, ZNF177, ZNF185, ZNF217, ZNF286B, ZNF302, ZNF317, ZNF345, ZNF346, ZNF414, ZNF420, ZNF559, ZNF697, ZNF790, ZNF839, ZNF850, ZSCAN25, ZW10, ZWILCH, ZZZ3
